microRNA set: ALS2
Species: Homo sapiens
Database: miEAA, NPInter mature

microRNAs (12):
- hsa-miR-613
- hsa-miR-206
- hsa-miR-93-3p
- hsa-miR-302a-3p
- hsa-miR-196b-3p
- hsa-miR-1-3p
- hsa-miR-3148
- hsa-miR-522-3p
- hsa-miR-1229-3p
- hsa-miR-224-3p
- hsa-miR-150-3p
- hsa-miR-4275
